# 3'-phosphoadenosine 5'-phosphosulfate metabolic process

Organism: Saccharomyces cerevisiae S288C
Source: Gene Ontology annotations
Aspect: biological process
Evidence codes: RCA reviewed computational analysis

The chemical reactions and pathways involving 3'-phosphoadenosine 5'-phosphosulfate, a naturally occurring mixed anhydride. It is an intermediate in the formation of a variety of sulfo compounds in biological systems.

Genes annotated directly (2):
- MET14 (adenylyl-sulfate kinase): involved in, RCA
- MET3 (sulfate adenylyltransferase): involved in, RCA

Identifier: GO:0050427
Synonyms: 3'-phosphoadenosine 5'-phosphosulfate metabolism; 3'-phosphoadenosine 5'-phosphosulphate metabolic process; 3'-phosphoadenosine 5'-phosphosulphate metabolism; 3'-phosphoadenylyl-sulfate metabolic process; 3'-phosphoadenylyl-sulfate metabolism; adenosine 3'-phosphate 5'-phosphosulfate metabolic process
Parent terms: is a sulfur compound metabolic process; is a purine ribonucleotide metabolic process; is a purine ribonucleoside bisphosphate metabolic process; is a oxoacid metabolic process
